Organism: Caenorhabditis elegans
Source: Alliance of Genome Resources curated wild-type expression

Genes expressed here (2):
- hlh-1 (Myoblast determination protein 1 homolog): (Nematoda Life Stage, RNA in situ) PMID:7607073; (Nematoda Life Stage, immunohistochemistry) PMID:2175254
- pha-1 (F-box domain-containing protein;FTH domain-containing protein): (Nematoda Life Stage, in situ reporter) PMID:7607088

Structure: Cappaap
Embryonic cell of pedigree Cappaap.
Identifier: WBbt:0005976
Parent terms: is a body wall muscle cell from C lineage; is a embryonic cell; is a DML muscle
